Gene set: increased circulating growth hormone level
Species: Mus musculus (genes given as human orthologs)
Database: Harmonizome dataset MPO Gene-Phenotype Associations
Description: greater than the expected blood concentration of the hormone that promotes body growth, fat mobilization, and inhibition of glucose utilization (Mammalian Phenotype Ontology, MP_0005123)
Link: http://www.informatics.jax.org/searches/Phat.cgi?id=MP:0005123
Set type: phenotype
Association: gene-phenotype associations from phenotyping studies of knockout mice
Measurement: association by various assays depending on phenotype

Genes (14):
- ADRM1 (ADRM1 26S proteasome ubiquitin receptor)
- CORT (cortistatin)
- CPE (carboxypeptidase E)
- FGF21 (fibroblast growth factor 21)
- FOXA1 (forkhead box A1)
- GHR (growth hormone receptor)
- HNF1A (HNF1 homeobox A)
- HTR2C (5-hydroxytryptamine receptor 2C)
- IGF1 (insulin like growth factor 1)
- LMNA (lamin A/C)
- MEX3C (mex-3 RNA binding family member C)
- SST (somatostatin)
- STAT5B (signal transducer and activator of transcription 5B)
- ZMPSTE24 (zinc metallopeptidase STE24)
